GOBP_ESTABLISHMENT_OF_CENTROSOME_LOCALIZATION
Mus musculus, MSigDB 2026.2.Mm, GO biological process

establishment of centrosome localization

Exact source: GO:0051660

Members (8):
- Cep83 (centrosomal protein 83)
- Dlg1 (discs large MAGUK scaffold protein 1)
- Ezr (ezrin)
- Fhod1 (formin homology 2 domain containing 1)
- Mad2l1 (MAD2 mitotic arrest deficient-like 1)
- Misp (mitotic spindle positioning)
- Pafah1b1 (platelet-activating factor acetylhydrolase, isoform 1b, subunit 1)
- Pkhd1 (polycystic kidney and hepatic disease 1)
